Organism: Arabidopsis thaliana
Source: Gene Ontology annotations
Aspect: cellular component
Evidence codes: IBA biological aspect of ancestor

Genes annotated directly (1):
- AT2G20050: part of, IBA

GO term: cAMP-dependent protein kinase complex
An enzyme complex, composed of regulatory and catalytic subunits, that catalyzes protein phosphorylation. Inactive forms of the enzyme have two regulatory chains and two catalytic chains; activation by cAMP produces two active catalytic monomers and a regulatory dimer.
Identifier: GO:0005952
Synonyms: 3',5' cAMP-dependent protein kinase complex; 3',5'-cAMP-dependent protein kinase complex; adenosine 3',5'-cyclophosphate-dependent protein kinase complex; cyclic AMP-dependent protein kinase complex
Parent terms: is a intracellular protein-containing complex; is a serine/threonine protein kinase complex
